Organism: Mus musculus
Source: Gene Ontology annotations
Aspect: biological process
Evidence codes: IEA electronic annotation; IMP mutant phenotype; ISO sequence orthology

Genes annotated directly (3):
- Mir129-2 (microRNA 129-2): acts upstream of or within, IMP PMID:22684256
- Cdc42 (cell division cycle 42): involved in, ISO
- Coro1b (coronin, actin binding protein 1B): involved in, IEA; ISO

GO term: actin filament branching
The formation of daughter actin filament branches at an angle on the sides of preexisting mother filaments.
Identifier: GO:0090135
Parent terms: is a actin filament organization
